adenylate cyclase-activating G protein-coupled receptor signaling pathway
Sus scrofa, Gene Ontology annotations

A G protein-coupled receptor signaling pathway in which the signal is transmitted via the activation of adenylyl cyclase activity which results in an increase in the intracellular concentration of cyclic AMP (cAMP). This pathway is negatively regulated by phosphodiesterase, which cleaves cAMP and terminates the signaling.

Identifier: GO:0007189
Synonyms: adenylate cyclase-activating GPCR signaling pathway; G protein signaling, adenylate cyclase activating pathway; G protein signaling, adenylyl cyclase activating pathway; G protein signalling, adenylate cyclase activating pathway; G protein signalling, adenylyl cyclase activating pathway; G-protein signaling, adenylate cyclase activating pathway
Parent terms: is a adenylate cyclase-modulating G protein-coupled receptor signaling pathway
Child terms with annotated genes: adenylate cyclase-activating dopamine receptor signaling pathway (7); adenylate cyclase-activating serotonin receptor signaling pathway (3); ligand-independent adenylate cyclase-activating G protein-coupled receptor signaling pathway (2); adenylate cyclase-activating G protein-coupled bile acid receptor signaling pathway (1); adenylate cyclase-activating adrenergic receptor signaling pathway (15)
Aspect: biological process
Evidence codes: IBA biological aspect of ancestor; IDA direct assay; IEA electronic annotation; IMP mutant phenotype; IPI physical interaction; ISS sequence or structural similarity

Genes annotated directly (21):
- ADCYAP1 (adenylate cyclase activating polypeptide 1): involved in, IDA PMID:9603988; IEA
- ADM5 (adrenomedullin 5 (putative)): involved in, IDA PMID:18434369; IBA
- ADRA2A (adrenoceptor alpha 2A): involved in, IDA PMID:12529373
- AVPR2 (vasopressin receptor 2): involved in, IEA; ISS
- CALCA (calcitonin-related polypeptide alpha): involved in, IDA PMID:18434369
- CALCR (calcitonin receptor): involved in, IDA PMID:7961748; IEA
- CALCRL (calcitonin receptor like receptor): involved in, IPI with RAMP3 PMID:18434369; IPI with RAMP2 PMID:18434369; IPI with RAMP1 PMID:18434369; IBA; 1 more
- FBN1 (fibrillin 1): involved in, ISS
- GIP (gastric inhibitory polypeptide): involved in, IDA (part of gastric inhibitory peptide signaling pathway) PMID:26572091; IEA
- GNAS (GNAS complex locus): involved in, ISS
- GPR119 (G protein-coupled receptor 119): involved in, IEA; IBA
- GPR3 (G protein-coupled receptor 3): involved in, IMP (occurs in oocyte) PMID:22685609; IBA
- GPR4 (G protein-coupled receptor 4): involved in, ISS; IEA
- LOC100520680 (platelet factor 4): involved in, ISS
- PTH1R (parathyroid hormone 1 receptor): involved in, ISS; IEA
- RAMP1 (receptor activity modifying protein 1): involved in, IPI with CALCRL PMID:18434369; IEA
- RAMP3 (receptor activity modifying protein 3): involved in, IPI with CALCRL PMID:18434369; IEA
- SCT (secretin): involved in, ISS; IEA
- TSHR (thyroid stimulating hormone receptor): involved in, IBA; IEA; ISS
- VIP (vasoactive intestinal peptide): involved in, IDA PMID:9603988; IEA
- VIPR1 (vasoactive intestinal peptide receptor 1): involved in, IEA; ISS

Genes annotated directly: involved in, IEA (28):
ADRB2 GPHA2 GPR62 TAAR9 DGKQ CXCL11 RAP1A ADGRG5 ADCYAP1R1 GIPR ABCA1 SCTR OR51E2 TACR1 ADGRG2 GPR65 GCG OR6A2 DRD1 RAMP2 GPR68 ADRB3 ADRB1 GPR161 DRD5
TRH GPER1 GPHB5

Genes annotated directly: involved in, IBA (46):
FSHR, ADGRG6, ADM2, GPR12, S1PR4, LGR6, PRKAR2A, A0A8W4FPG6, LPAR1, PRKAR1B, RXFP1, ADCY4, S1PR3, S1PR1, TMEM116, PRKAR2B, ADCY8, RXFP2, ADGRF3, PTGER1, PTH, A0A287ANG8, CRSP-2, CRSP3, CNR1,
GPR157, ADCY7, PRKACB, LOC396563, TBXA2R, ADCY3, ADGRF4, LOC106504268, ADORA2B, S1PR2, UCN2, GNA13, LPAR2, GNAQ, S1PR5, GPR6, ADCY1, LOC110255904, PRKACA, CNR2, F1S983

Genes annotated directly: involved in, IBA; IEA (21):
- ADCY6 (adenylate cyclase 6)
- PTGER2 (prostaglandin E receptor 2)
- MC3R (melanocortin 3 receptor)
- GHRHR (growth hormone releasing hormone receptor)
- ADM (adrenomedullin)
- CRHR1 (corticotropin releasing hormone receptor 1)
- PRKAR1A (protein kinase cAMP-dependent type I regulatory subunit alpha)
- MC4R (melanocortin 4 receptor)
- LHCGR (luteinizing hormone/choriogonadotropin receptor)
- MC1R (melanocortin 1 receptor)
- GAL (galanin and GMAP prepropeptide)
- ADGRF1 (adhesion G protein-coupled receptor F1)
- ADORA2A (adenosine A2a receptor)
- PTGER4 (prostaglandin E receptor 4)
- MC2R (melanocortin 2 receptor)
- GPR26 (G protein-coupled receptor 26)
- PTGIR (prostaglandin I2 receptor)
- ADCY9 (adenylate cyclase 9)
- GLP1R (glucagon like peptide 1 receptor)
- MC5R (melanocortin 5 receptor)
- ADCY5 (adenylate cyclase 5)

Further genes annotated to more specific terms (14):
GNAL HTR7 HRH4 DRD3 ADRA1D ADRA1A CHRM3 ADRA1B GPBAR1 RAPGEF2 HTR1A GPR101 HTR4 GPR61
